GO term: negative regulation of actin filament bundle assembly
Species: Gallus gallus
Database: Gene Ontology annotations
Description: Any process that stops, prevents, or reduces the frequency, rate or extent of the assembly of actin filament bundles.
Identifier: GO:0032232
Synonyms: down regulation of actin filament bundle formation; down-regulation of actin filament bundle formation; downregulation of actin filament bundle formation
Parent terms: is a regulation of actin filament bundle assembly; is a negative regulation of cytoskeleton organization; is a negative regulation of supramolecular fiber organization
Regulates: negatively regulates actin filament bundle assembly
Child terms with annotated genes: negative regulation of stress fiber assembly (13)
Aspect: biological process
Evidence codes: IEA electronic annotation

Genes annotated directly (2):
- PARK2 (parkin RBR E3 ubiquitin protein ligase): involved in, IEA
- RAB40B (RAB40B, member RAS oncogene family): involved in, IEA

Further genes annotated to more specific terms (13):
PAK2, PHLDB2, WASF2, ARHGEF18, DLC1, RHPN1, ARHGAP6, MYOC, RHPN2, PIK3R1, INPP5K, CGNL1, ARHGAP28
